# lymphatic endothelial cell migration (GO:1904977)

Organism: Mus musculus
Source: miEAA, GO Annotations indirect mature

microRNAs (3):
mmu-miR-15a-5p, mmu-miR-301b-3p, mmu-miR-16-5p
